Organism: Homo sapiens
Source: DSigDB
Evidence: PubChem bioassay activity

Targets (3):
- NFE2L2 (NFE2 like bZIP transcription factor 2): Potency 66.8242 uM; Ratio Potency (uM) 75.8726 uM
- PAFAH1B2 (platelet activating factor acetylhydrolase 1b catalytic subunit 2)
- CYP3A4 (cytochrome P450 family 3 subfamily A member 4): Potency 7.9433 uM

Compound: p,p'-DDE
